Organism: Mus musculus
Source: CellMarker 2.0
Tissue: Lung
Condition: normal

Marker genes (1):
- Ptprc (protein tyrosine phosphatase receptor type C): experiment (PMID 31233341)

Cell type: Hematopoietic cell, Lung
Cell Ontology: CL:0000988
Papers: Postnatal Alveologenesis Depends on FOXF1 Signaling in c-KIT+ Endothelial Progenitor Cells. American journal of respiratory and critical care medicine 2019 (PMID 31233341)
